C20orf112
Homo sapiens, miEAA, NPInter mature

microRNAs (37):
- hsa-miR-1-3p
- hsa-miR-101-3p
- hsa-miR-130a-3p
- hsa-miR-142-3p
- hsa-miR-190a-5p
- hsa-miR-190b-5p
- hsa-miR-196a-3p
- hsa-miR-196b-3p
- hsa-miR-206
- hsa-miR-2113
- hsa-miR-23a-3p
- hsa-miR-23b-3p
- hsa-miR-23c
- hsa-miR-28-3p
- hsa-miR-30a-3p
- hsa-miR-30b-3p
- hsa-miR-30c-1-3p
- hsa-miR-30d-3p
- hsa-miR-30e-3p
- hsa-miR-3139
- hsa-miR-331-3p
- hsa-miR-335-3p
- hsa-miR-4266
- hsa-miR-431-3p
- hsa-miR-493-3p
- hsa-miR-520d-3p
- hsa-miR-524-3p
- hsa-miR-548p
- hsa-miR-548t-5p
- hsa-miR-556-3p
- hsa-miR-601
- hsa-miR-613
- hsa-miR-621
- hsa-miR-624-3p
- hsa-miR-637
- hsa-miR-708-3p
- hsa-miR-92a-1-5p
